microRNA set: RP11-350F4.2
Species: Homo sapiens
Database: miEAA, NPInter mature

microRNAs (10):
hsa-miR-106a-3p, hsa-miR-142-3p, hsa-miR-186-3p, hsa-miR-219a-5p, hsa-miR-340-5p, hsa-miR-485-3p, hsa-miR-5590-3p, hsa-miR-590-3p, hsa-miR-6835-3p, hsa-miR-6884-5p
